# dream

Organism: Homo sapiens
Source: Harmonizome dataset GeneRIF Biological Term Annotations
Set type: biological term
Association: gene-biological term associations from literature-supported statements describing functions of genes
Measurement: association by literature curation

Genes (15):
- LIN9 (lin-9 DREAM MuvB core complex component)
- HRK (harakiri, BCL2 interacting protein)
- SLC8A3 (solute carrier family 8 member A3)
- GRK2 (G protein-coupled receptor kinase 2)
- GAS2L3 (growth arrest specific 2 like 3)
- KCNIP3 (potassium voltage-gated channel interacting protein 3)
- GCM1 (GCM transcription factor 1)
- CALCA (calcitonin related polypeptide alpha)
- CDKN1A (cyclin dependent kinase inhibitor 1A)
- KDM5A (lysine demethylase 5A)
- KCND2 (potassium voltage-gated channel subfamily D member 2)
- OPRK1 (opioid receptor kappa 1)
- DYRK1A (dual specificity tyrosine phosphorylation regulated kinase 1A)
- E2F4 (E2F transcription factor 4)
- PDYN (prodynorphin)
